PMC3012004__F1
Homo sapiens, Harmonizome dataset PFOCR Pathway Figure Associations 2024

PI3 kinase signaling pathway in glioma (Pathway Figure Optical Character Recognition, )

Study: PMC3012004
Link: https://pfocr.wikipathways.org/figures/PMC3012004__F1.html
Set type: pathway
Association: protein-pathway associations extracted from figures in published literature
Measurement: association by literature curation

Genes (11):
- BAD (BCL2 associated agonist of cell death)
- CCND1 (cyclin D1)
- EGFR (epidermal growth factor receptor)
- GSK3B (glycogen synthase kinase 3 beta)
- IGF1R (insulin like growth factor 1 receptor)
- MTOR (mechanistic target of rapamycin kinase)
- PDK1 (pyruvate dehydrogenase kinase 1)
- PTEN (phosphatase and tensin homolog)
- RICTOR (RPTOR independent companion of MTOR complex 2)
- TSC1 (TSC complex subunit 1)
- TSC2 (TSC complex subunit 2)
